Regulator (lncRNA or gene): YAP/TAZ-TEADcomplex
Species: Homo sapiens
Database: LncTarD

Negatively regulated targets (1):
- NORAD (non-coding RNA activated by DNA damage): Lung cancer, interact with protein, cell migration(-);cell invasion(-);cell metastasis(-); Breast cancer, interact with protein, cell migration(-);cell invasion(-);cell metastasis(-); PMID 30967631
